Creutzfeldt-Jakob disease
Homo sapiens, Enrichr library Rare Diseases GeneRIF ARCHS4 Predictions

Set type: genes associated with a disease
Resource: https://www.ncbi.nlm.nih.gov/gene/about-generif

Genes (200):
PRNP SPRYD3 CAMK2B CPLX1 SLC22A17 KCNJ10 ITPK1 MBP FGF1 DNM1 IDS YWHAG SNAP25 CALM3 ARHGEF11 KIF3C SPTAN1 AGAP3 UNC13A ATP2B2 HPCAL4 MAPK8IP2 CAMK2A SLC8A2 SV2B
FAM168A PPFIA4 NACC2 HCN2 BCL2L2 MAPK8IP1 SCN1B GNAO1 NCDN FAM163B PIP5K1C PNMA8B RAB3A VSNL1 SLC1A2 MAP4 NDRG4 DYNLL2 PSD ADORA1 NPTXR MAP1A CA11 FAM20C KCNC1
B3GAT1 GABBR1 PSAP ABR YWHAH PHYHIP STXBP1 NRXN2 AGAP2 KIF1A VAMP2 APLP1 CLIP2 RASSF4 FBXL16 PTGDS FCGRT NDFIP1 SLCO2B1 SLC25A23 LAMP1 IGSF8 LGI3 MTURN GABRD
SYT11 NCS1 TPPP LYNX1 SYNGR1 GRIN1 KCNQ2 STX1B AK5 DIRAS1 SEPTIN5 EPB41L1 DNAJB2 KCNJ4 SORT1 GRINA SPTBN4 SCAMP5 PPP3R1 TUBB4A TMEM59L MTSS2 KCNA2 NPTN ATP2B3
CD99L2 CD68 BSN DIRAS2 FAIM2 ABCA2 RP5-1187M17.10 RASGRF1 FAM131B MINK1 RIMS3 SLC6A7 HPCA KIAA0930 PACSIN1 RUNDC3A CADM3 ABHD12 GDI1 SEPTIN4 PPP2R2C RPH3A SNCB KCNC3 WBP2
SNAP91 CEND1 SLC6A17 TMEM151B NGEF CTSB ARL8A KIAA0513 TMOD2 ATP1A3 MYO5A SLC12A5 RAB6B KIF5A ADGRB2 DLG4 ATRN ATP6V1B2 EPB41L3 NDRG2 PLEKHB1 PLD3 KCNJ9 SYP SIRPA
GAS7 SYT1 TOLLIP SERINC1 LMTK3 DNAJC6 SYN2 SLC15A3 DAGLA PCDHGC5 CPLX2 PLEKHM2 GABARAPL1 SLC17A7 GPRC5B CADM4 CHN1 GNB1 C1QC BRSK1 SYN1 PRKAR1B CLSTN3 PPP2R5B VSIG4
APBB1 PDZD4 CTSZ NAPB CAMKK2 MAPRE3 CNTNAP1 PAQR6 DNAJC5 SLC6A1 GABRA1 ARHGEF10L ATP6V0A1 MRAS THRA CHMP4B CALM1 SULT4A1 ADAM11 SNPH OLFM1 DCTN1 TEF CLIP3 ASPNAT
